Organism: Rattus norvegicus
Source: Gene Ontology annotations
Aspect: biological process
Evidence codes: IEA electronic annotation; ISO sequence orthology

Genes annotated directly (4):
- Nlrp5 (NLR family, pyrin domain containing 5): acts upstream of or within, ISO
- Mettl3 (methyltransferase 3, N6-adenosine-methyltransferase complex catalytic subunit): involved in, IEA
- Mettl14 (methyltransferase 14, N6-adenosine-methyltransferase non-catalytic subunit): involved in, IEA
- Mettl4 (methyltransferase 4, N6-adenosine): involved in, IEA

Further genes annotated to more specific terms (279):
Mir190b, Hnrnpc, Mir20a, Mirlet7c-2, Mir340, Tent5b, Nicol1, Mir423, Mir146a, Fus, Cryz, Piwil2, Mir322, Rnh1, Dcp2, Traf3ip2, Mir9-1, Mapkapk2, Mir130a, Dazl, Zc3h12b, Tent5c, Mir93, E2f1, Larp4b,
Rbm10, Cnot9, Naf1, Mir337, Vip, Tent4b, Mir135b, Mir195, Fastk, Srsf1, Mir1, Elavl4, Ddx49, Prrc2b, Mir140, Mir181d, Nrde2, Mir137, Mir181a2, Mir340-2, Pabpc1, Mir23a, Mir142, Syncrip, Mir206,
Dkc1, Cpeb3, Rbm47, Mir191, Cfap161, Trdmt1, Alkbh5, Mir26b, Mir212, Mir20b, Mir144, Piwil1, Mir9-2, Hnrnpr, Pcbp4, Pnldc1, Mir193a, L1td1, Rock1, Cnot8, Mir497, Csde1, Fxr1, Tirap, Mir125a,
Qki, Noct, Ikbke, Khsrp, Mir196b, Slfn2, Mir128-1, Pum2, Slc11a1, Nanos2, Vim, Mir322-2, Tob1, Mir98, Tut4, Nanos1, Fastkd1, Mir214, Prrc2a, Igf2bp3, Pnpt1, Patl1, Ythdf3, Gdnf, Meioc,
Adarb2, Scgb1a1, Rnasel, Rbm24, Tent5d, Mir27a, Mir211, Mir665, Mir181a-1, Cnot6l, Nynrin, Tnfrsf1b, Fastkd3, Dxo, Fto, Secisbp2, Pum1, Vegfa, Mir9-3, Mir29b1, Samd4a, Mettl1, Mir200c, Mir24-2, Tut7,
Larp1bl, Dis3l2, Mir19b2, Mir192, Mir210, Eif4enif1, Rc3h2, Tent5a, Ago3, Rbm33, Ybx2, Zfp36l3, Elavl1, Rida, Mir200b, Fxr2, Fastkd5, Paip1, Thrap3, Apobec1, Ythdf1, Zfp36, Fastkd2, Ythdf2, Mir17,
Mir181b1, Zc3h18, Tnrc6c, Traf2, Arid5a, Fbll1, Mir451a, Mir27b, Mir106a, Cnot2, Csdc2, Tardbp, Zc3h12a, Mir196b-2, Mirlet7a-2, Igf2bp2, Upf1, Zfp36l2, Fmr1, Igf2bp1, Mir133a1, Parn, Fam76b, Mir125b2, Ybx1,
Mtor, Dicer1, Mir544, Mov10, Hnrnpd, Mir204, Cnot1, Dhx36, Mir30b, Boll, Mir320a, Zar1, Mir350-2, Mir125b1, Zc3h12d, Cnot6, Apex1, Carhsp1, Mir185, Phax, Angel2, Cacng7, Mir342, Lin28b, Mir1a-1,
Mir365b, Hnrnpa0, Pan3, Senp1, Brf1, Mir350, Myd88, Pde12, Mir223, Mirlet7c-1, Mir18a, Helz, Mir3582, Mir29b-3, Ptbp1, Mir196a2, Ago2, Dnd1, Mir181c, Rbm38, Zc3h14, Zfp36l1, Nanos3, Rbm46, Axin2,
Pabpn1l, Mir24-1, Gtsf1, Cnot7, Mir326, Pan2, Larp1, Calcr, Ago1, Tbrg4, Mir100, Mirlet7a1, C5h1orf94, Celf1, Mir708, Piwil4, Dcp1b, Mir196a1, Taf15, Mir34b, Traf5, Hnrnpu, Npm1, Mirlet7b, Mir151,
Cirbp, Mettl16, Ang, Nsun2, Mir145, Dhx9, Gigyf2, Mir29b2, Plekhn1, Mir96, Mir181b2, Rc3h1, Dcp1a, Mlh1, Mir130b, Tnrc6b, Pias4, Cnot3, Trim71, Mir19a, Tent4a, Mir128-2, Patl2, Mir106b, Dcps,
Rock2, Samd4b, Tut1, Mir19b1

GO term: regulation of RNA stability
Any process that modulates the propensity of RNA molecules to degradation. Includes processes that both stabilize and destabilize RNAs.
Identifier: GO:0043487
Parent terms: is a regulation of catabolic process; is a post-transcriptional regulation of gene expression; is a regulation of RNA metabolic process; is a regulation of biological quality
Regulates: regulates RNA catabolic process
Child terms with annotated genes: regulation of tRNA stability (6); regulation of mRNA stability (267); RNA stabilization (85); regulation of rRNA stability (1); RNA destabilization (176)
